Organism: Homo sapiens
Source: miEAA, miRTarBase mature

microRNAs (2):
hsa-miR-335-5p, hsa-miR-92b-3p

microRNA set: PFKFB4
